Organism: Rattus norvegicus
Source: Gene Ontology annotations
Aspect: cellular component
Evidence codes: IEA electronic annotation; ISO sequence orthology

Genes annotated directly (4):
- Eef1a2: part of, ISO
- Eef1d: part of, IEA
- Eef1b2: part of, IEA
- AABR07006688.2: part of, IEA

GO term: eukaryotic translation elongation factor 1 complex
A multisubunit nucleotide exchange complex that binds GTP and aminoacyl-tRNAs, and catalyzes their codon-dependent placement at the A-site of the ribosome. In humans, the complex is composed of four subunits, alpha, beta, delta and gamma.
Identifier: GO:0005853
Parent terms: is a protein-containing complex; part of cytoplasm
